# actin filament bundle (GO:0032432)

Organism: Homo sapiens
Source: miEAA, GO Annotations indirect mature

microRNAs (108):
hsa-miR-4687-3p, hsa-miR-1-3p, hsa-miR-4768-3p, hsa-miR-6808-5p, hsa-miR-577, hsa-miR-3664-3p, hsa-miR-4649-3p, hsa-miR-93-5p, hsa-miR-34c-3p, hsa-miR-940, hsa-miR-5688, hsa-miR-106a-5p, hsa-miR-522-3p, hsa-miR-8076, hsa-miR-6893-5p, hsa-miR-4433a-3p, hsa-miR-5003-5p, hsa-miR-4538, hsa-miR-135a-5p, hsa-miR-218-5p, hsa-miR-3157-5p, hsa-miR-5590-3p, hsa-miR-190a-3p, hsa-miR-15b-5p, hsa-miR-485-5p,
hsa-miR-17-5p, hsa-miR-215-5p, hsa-miR-20a-5p, hsa-miR-548ah-5p, hsa-miR-30b-5p, hsa-miR-3609, hsa-miR-5192, hsa-miR-216b-3p, hsa-miR-135b-5p, hsa-miR-320a-3p, hsa-miR-3929, hsa-miR-30e-5p, hsa-miR-548l, hsa-miR-767-3p, hsa-miR-7974, hsa-miR-5011-5p, hsa-miR-4684-3p, hsa-miR-888-5p, hsa-miR-122-5p, hsa-miR-186-5p, hsa-miR-4691-3p, hsa-miR-4722-5p, hsa-miR-137-3p, hsa-miR-142-5p, hsa-miR-5010-3p,
hsa-miR-23b-3p, hsa-miR-1277-5p, hsa-miR-4709-5p, hsa-miR-548aj-5p, hsa-miR-20b-5p, hsa-miR-563, hsa-miR-125a-5p, hsa-miR-148b-5p, hsa-miR-26b-5p, hsa-miR-30c-5p, hsa-miR-744-3p, hsa-miR-518a-5p, hsa-miR-519d-3p, hsa-miR-193b-3p, hsa-miR-495-3p, hsa-miR-889-5p, hsa-miR-4282, hsa-miR-2054, hsa-miR-16-1-3p, hsa-miR-548aw, hsa-miR-1468-3p, hsa-miR-144-3p, hsa-miR-224-3p, hsa-miR-377-3p, hsa-miR-7160-5p,
hsa-miR-142-3p, hsa-miR-205-5p, hsa-miR-526b-3p, hsa-miR-6507-5p, hsa-miR-665, hsa-miR-4698, hsa-miR-3934-3p, hsa-miR-4478, hsa-miR-30d-5p, hsa-miR-4796-3p, hsa-miR-3973, hsa-miR-6884-5p, hsa-miR-1827, hsa-miR-106b-5p, hsa-miR-380-5p, hsa-miR-192-5p, hsa-miR-5585-3p, hsa-miR-21-5p, hsa-miR-153-5p, hsa-miR-520a-3p, hsa-miR-6509-3p, hsa-miR-548x-5p, hsa-miR-877-5p, hsa-miR-548g-5p, hsa-miR-527,
hsa-miR-1178-3p, hsa-miR-4436b-5p, hsa-miR-4453, hsa-miR-30a-5p, hsa-miR-155-5p, hsa-miR-548f-5p, hsa-miR-3658, hsa-miR-4695-5p
